Organism: Bos taurus
Source: Gene Ontology annotations
Aspect: molecular function
Evidence codes: IEA electronic annotation

Genes annotated directly (1):
- A4GALT (alpha 1,4-galactosyltransferase): enables, IEA

GO term: lactosylceramide 4-alpha-galactosyltransferase activity
Catalysis of the reaction: beta-D-galactosyl-(1,4)-D-glucosylceramide + UDP-galactose = alpha-D-galactosyl-(1,4)-beta-D-galactosyl-(1,4)-D-glucosylceramide + UDP.
Identifier: GO:0050512
Synonyms: lactosylceramide 4-a-galactosyltransferase activity
Parent terms: is a UDP-galactosyltransferase activity
